Organism: Gallus gallus
Source: miRDB v6.0
Method: targets predicted by MirTarget, scored from 50 to 100; a score above 80 is most likely real

Predicted targets, score 80 to 90 (265):
SEMA3A, CLNK, AGTPBP1, SPICE1, LRRC19, DCDC2, RNF138, LOC107049024, SLC22A15L, ARK2N, OFCC1, GCC1, LOC423499, TASOR, UBR1, PPP2R3A, THAP5, HMGB1, SCX, KCTD5, RNF219, SUCLG2, PCASP1, STK17B, TXLNG,
CHKA, EEA1, HIBADH, PEPD, SLC5A10, TRMT11, IL1RAPL2, WWC2, THADA, MYO1B, TAFA2, DPY19L1, TMEM196, LOC424748, SEPTIN14, SDR42E2B, MPPED1, MEGF10, C2orf42, LATS2, TMEM144, RAB30, FAM219A, HACD2, RFTN2,
RFX6, RRAS, LARP1, SMOC2, KCNK9, ZNF106, RASSF6, CAMK2N1, TTC33, MYRIP, ARHGAP24, COMMD9, LGALSL, JMJD6, GABRG1, SCAI, CIPC, CNTN4, SNX12, TNIK, LSM6, RBM12B, DBX2, PTAR1, SLC25A24,
CAPZB, PRR5L, PRPF18, GUCY1A2, NEK6, NAA15, SHB, RAD9B, UNC119, ARNT2, FAM69A, MBNL1, BEND5, EDNRA, IARS2, AMFR, MSL2, TPR, GNB5, UBA6, PDS5B, CEP55, TMEM106B, SUPT20H, SEPTIN2,
AUTS2, APBB2, TMEM255A, KIF5B, STRADB, CCNY, GALNT3, TATDN3, FASN, LOC100857573, PLCL2, DDA1, HECW2, PITX2, PRDM15, CUL4A, KATNBL1, MEMO1, TBC1D8B, CYBRD1, DRAM2, RBFA, KNDC1, ARHGEF10, MLLT3,
TAF4, TMCC3, GNB1, IGDCC3, B3GALNT1, NIPA1, NRXN1, PSMD9, NKD1, RBM15, WDFY3, SETBP1, SLC4A4, UTP20, SPRED2, FAM105A, GJD4, MFN2, PTPN14, SMAP1, ICA1, GCNT2, NRP1, CIBAR1, MBTD1,
MTUS2, TTLL7, GRK5, RPS6KA3, KPNA1, UBN2, KCNS2, OTOA, MICU3, AHR1A, TOP1, ARF4, RORB, NLGN1, PPP1R12A, NOX3, SAFB, DACH1, STK39, JOSD1, CDCA2, MCTP2, EMC7, R3HDM1, NDFIP2,
GABRA2, ELAPOR2, KSR1, C1QL3, GFRAL, GABPA, FBXW7, RASSF3, SPAG6, SLC39A13, CREM, RNF180, HLCS, ZFHX3, PLA2G4A, FILIP1L, RABGAP1L, ZNF507, FLRT2, RSPRY1, EPHA5, CYP2U1, C8orf34, LCORL, RIPK4,
HEPACAM2, CFAP90, MED13L, C2orf69, TMEM161B, GRIA3, ITGB6, C16orf52, DDR2L, SLC22A23, SP4, PCF11, MET, CCAR1, ADGRL4, EPCAM, SERTAD2, TNFRSF19, LRRC49, TAB3, COL8A1, SAMD12, LARP4, MAP2, MGAT4A,
MEX3B, RPGRIP1L, ATXN10, NT5DC3, GSTCD, TMED10, RASSF8, TMEM135, PDCD6IP, ROBO2, NHSL3, FGD3, DIS3L, PDZD8, DPF3, RBP1, FAM222A, STXBP3, RAB11FIP2, TOB1, TFDP2, ETNPPL, SMIM15, CACNB4, MTPN,
HHIP, SUMF2, LIN7C, ILDR1, PTCHD3, CADPS, CCNT2, SMYD3, SHISA9, CCBE1, KLHL5, TOPORS, MEF2A, PPP1R9A, SLCO1B1

Predicted targets, score 90 to 100 (200):
ACSL3, ADAM10, AGMO, AK5, AMD1, ANKRD29, ANKRD44, AP3M1, ARAP2, ARFGAP3, ARL13B, ARSJ, ATP13A3, ATXN1, BMPR2, BTG2, C2H9ORF30, CADM2, CAMK2D, CAMSAP2, CARMIL1, CCNG2, CCSER1, CD24, CDH11,
CDK6, CEP128, CLIC5, CLMN, COL19A1, CPEB3, CREB5, CTPS2, CYRIA, DACH2, DCP1A, DDX60, DENND4C, DIAPH2, DMRT2, DYNLRB1, E2F5, EGF, EPHA3, EPS8, ERCC8, ETV1, EVA1A, EYA4, FAM217B,
FBXO30, FIGN, FRMD3, FUT9, GABRA4, GLRB, GPR27, GPRIN3, GRIA2, GXYLT1, HDAC9, HTR2C, HTR4, HTT, ICK, INO80D, INPP4B, INSYN2B, INTS2, IPO7, IQSEC1, ITGB8, JAZF1, JMY, KCNG3,
KIAA1958, KLF12, KLF15, KLHL25, KPNA4, KYNU, LMBRD2, LOC101749017, LOC419080, LPCAT1, LRCH2, LRRC57, M6PR, MAP3K7, MBNL3, MCF2L2, MIB1, MKRN4P, MKX, MMEL1, MMP16, MORC4, MRGPRH, MRRF, MSRB3,
MTMR7, MTX3, MYPN, N4BP2, NBEAL1, NCAM2, NCBP1, NFATC3, NFIB, NGLY1, NLN, NOL4, NPAS3, NPR3, NR2C2, NTRK2, NUCB2, NUDT4, OMA1, OSBPL3, PCM1, PCSK1, PDLIM3, PHACTR2, PKD1,
PPIF, PPP3CA, PROX1, PRR16, PSMA1, PTPN21, PTPN3, RAB3C, RADX, RAP1A, RBFOX1, RBMS3, RDH14, RER1, RFTN1, RORA, RPF2, RPP40, RPRD1A, RSU1, RUFY2, RUNX1T1, RWDD3, SAMM50, SDC2,
SEMA3DL, SIM1, SIN3A, SLC10A2, SLC12A2, SLC13A1, SLC25A32, SLC25A46, SLC39A8, SLITRK4, SLITRK6, SLK, SMS, SP3, SRSF10, SSBP2, SSU72, STAG2, STIM2, STX7, STXBP5, STXBP6, SUB1, SV2C, SYNJ2BP,
SYNPO2, TASL, TASLL2, TBLX1, TEAD1, TMEM167A, TMEM175, TMPO, TMPRSS15, TPBG, TRPC5, TSHZ1, TSHZ2, TTC3, TTC39B, U2SURP, USP3, VPS13C, VPS50, WAPL, WHSC1, XKR4, ZBTB20, ZCCHC24, ZNRF3

Transcript models since retired from RefSeq, score 80 or more (446):
XM_001233227, XM_001233410, XM_003640755, XM_003642990, XM_003642995, XM_004935581, XM_004935632, XM_004935648, XM_004935649, XM_004935734, XM_004935737, XM_004935738, XM_004936092, XM_004936093, XM_004936094, XM_004936095, XM_004936096, XM_004936099, XM_004936106, XM_004936519, XM_004936666, XM_004937339, XM_004937722, XM_004937723, XM_004937725,
XM_004937731, XM_004938244, XM_004938334, XM_004938336, XM_004938345, XM_004939343, XM_004940450, XM_004940500, XM_004940501, XM_004940502, XM_004940505, XM_004940506, XM_004940510, XM_004940884, XM_004941111, XM_004941112, XM_004941208, XM_004942018, XM_004942428, XM_004942430, XM_004942573, XM_004942673, XM_004942686, XM_004942771, XM_004942813,
XM_004943009, XM_004943012, XM_004943311, XM_004943442, XM_004943913, XM_004944058, XM_004944220, XM_004944449, XM_004945280, XM_004945282, XM_004945303, XM_004945336, XM_004945338, XM_004945340, XM_004949035, XM_004949280, XM_004949281, XM_004949282, XM_004949283, XM_004949285, XM_004949286, XM_004949811, XM_015273697, XM_015275131, XM_015275234,
XM_015275474, XM_015275858, XM_015275859, XM_015275946, XM_015275962, XM_015275963, XM_015275967, XM_015275987, XM_015276054, XM_015276055, XM_015276056, XM_015276060, XM_015276393, XM_015276394, XM_015276398, XM_015276405, XM_015276406, XM_015276407, XM_015276408, XM_015276409, XM_015276489, XM_015276490, XM_015276493, XM_015276569, XM_015276772,
XM_015277145, XM_015277146, XM_015277237, XM_015277314, XM_015277315, XM_015277316, XM_015277346, XM_015277526, XM_015277594, XM_015277604, XM_015277639, XM_015277715, XM_015277834, XM_015277838, XM_015277887, XM_015277890, XM_015277891, XM_015278017, XM_015278020, XM_015278173, XM_015278174, XM_015278175, XM_015278176, XM_015278177, XM_015278178,
XM_015278179, XM_015278245, XM_015278246, XM_015278247, XM_015278248, XM_015278249, XM_015278253, XM_015278254, XM_015278255, XM_015278623, XM_015278639, XM_015278653, XM_015278687, XM_015278704, XM_015278719, XM_015278728, XM_015278775, XM_015278819, XM_015278844, XM_015278887, XM_015278888, XM_015278889, XM_015278895, XM_015278953, XM_015279325,
XM_015279844, XM_015279846, XM_015279847, XM_015279848, XM_015280077, XM_015280079, XM_015280081, XM_015280082, XM_015280152, XM_015280154, XM_015280157, XM_015280165, XM_015280166, XM_015280167, XM_015280168, XM_015280169, XM_015280175, XM_015280177, XM_015280178, XM_015280179, XM_015280180, XM_015280182, XM_015280196, XM_015280251, XM_015280252,
XM_015280301, XM_015280302, XM_015280303, XM_015280304, XM_015280305, XM_015280443, XM_015280444, XM_015280445, XM_015280446, XM_015280448, XM_015280450, XM_015280494, XM_015280698, XM_015281394, XM_015281423, XM_015281424, XM_015281426, XM_015281427, XM_015281443, XM_015281532, XM_015281666, XM_015281831, XM_015281832, XM_015281833, XM_015281836,
XM_015281838, XM_015281867, XM_015281898, XM_015281900, XM_015281920, XM_015281921, XM_015282219, XM_015282602, XM_015282604, XM_015282606, XM_015282619, XM_015282770, XM_015282771, XM_015282776, XM_015282905, XM_015283054, XM_015283089, XM_015283577, XM_015283621, XM_015284016, XM_015284022, XM_015284023, XM_015284024, XM_015284025, XM_015284027,
XM_015284028, XM_015284029, XM_015284030, XM_015284031, XM_015284032, XM_015284033, XM_015284034, XM_015284035, XM_015284037, XM_015284038, XM_015284039, XM_015284040, XM_015284041, XM_015284042, XM_015284043, XM_015284052, XM_015284057, XM_015284239, XM_015284293, XM_015284294, XM_015284303, XM_015284534, XM_015284535, XM_015284677, XM_015284681,
XM_015284730, XM_015284806, XM_015284937, XM_015284938, XM_015284939, XM_015284940, XM_015284941, XM_015284942, XM_015284946, XM_015285145, XM_015285157, XM_015285158, XM_015285159, XM_015285377, XM_015285403, XM_015285405, XM_015285406, XM_015285407, XM_015285409, XM_015285411, XM_015285456, XM_015285457, XM_015285458, XM_015285459, XM_015285483,
XM_015285667, XM_015285685, XM_015285813, XM_015286166, XM_015286169, XM_015286180, XM_015286389, XM_015286755, XM_015286805, XM_015286807, XM_015286922, XM_015286924, XM_015286928, XM_015287106, XM_015287107, XM_015287209, XM_015287271, XM_015287341, XM_015287355, XM_015287475, XM_015287975, XM_015287978, XM_015288694, XM_015288696, XM_015288717,
XM_015288794, XM_015288799, XM_015288805, XM_015288813, XM_015288839, XM_015288854, XM_015289318, XM_015289319, XM_015289322, XM_015289323, XM_015289325, XM_015289327, XM_015289328, XM_015289329, XM_015289330, XM_015289331, XM_015289332, XM_015289333, XM_015289334, XM_015289339, XM_015289340, XM_015289342, XM_015289393, XM_015289408, XM_015289409,
XM_015289478, XM_015289479, XM_015289489, XM_015289608, XM_015289692, XM_015289726, XM_015289788, XM_015289832, XM_015289907, XM_015289911, XM_015289949, XM_015289950, XM_015290266, XM_015290300, XM_015290301, XM_015290302, XM_015290354, XM_015290375, XM_015290461, XM_015290471, XM_015290563, XM_015290564, XM_015290565, XM_015290566, XM_015290567,
XM_015290568, XM_015290569, XM_015290570, XM_015290596, XM_015290698, XM_015290700, XM_015290701, XM_015291181, XM_015291623, XM_015291652, XM_015291653, XM_015291654, XM_015291656, XM_015291658, XM_015291659, XM_015291716, XM_015291775, XM_015292041, XM_015292336, XM_015292337, XM_015292373, XM_015292374, XM_015292375, XM_015292484, XM_015292714,
XM_015292884, XM_015293052, XM_015293053, XM_015293054, XM_015293332, XM_015293361, XM_015293396, XM_015293455, XM_015293464, XM_015293465, XM_015293915, XM_015294426, XM_015294444, XM_015294559, XM_015294560, XM_015294561, XM_015294589, XM_015294593, XM_015294594, XM_015294595, XM_015295360, XM_015295361, XM_015295365, XM_015295366, XM_015295367,
XM_015295658, XM_015295787, XM_015296824, XM_015296863, XM_015296864, XM_015296865, XM_015296866, XM_015297325, XM_015297676, XM_015298528, XM_015298532, XM_015298535, XM_015298548, XM_015298556, XM_015298560, XM_015298564, XM_015298573, XM_015298594, XM_015298603, XM_015298609, XM_015298613, XM_015298618, XM_015298628, XM_015299723, XM_015299724,
XM_015300112, XM_015300408, XM_015301090, XM_015301571, XM_015302242, XM_414155, XM_414903, XM_416018, XM_416948, XM_417330, XM_418682, XM_419735, XM_419832, XM_421005, XM_421472, XM_421507, XM_421964, XM_422137, XM_423809, XM_425161, XM_426077

microRNA: gga-miR-153-5p
